Organism: Homo sapiens
Source: Gene Ontology annotations
Aspect: biological process
Evidence codes: IBA biological aspect of ancestor; IEA electronic annotation; IMP mutant phenotype; ISS sequence or structural similarity

Genes annotated directly (19):
- AKAP9 (A-kinase anchoring protein 9): involved in, IMP PMID:18093912
- ANK2 (ankyrin 2): involved in, IMP PMID:18832177
- CACNA2D1 (calcium voltage-gated channel auxiliary subunit alpha2delta 1): involved in, IMP PMID:25527503
- CAV3 (caveolin 3): involved in, IMP PMID:17060380
- GJA5 (gap junction protein alpha 5): acts upstream of, ISS
- KCNE1 (potassium voltage-gated channel subfamily E regulatory subunit 1): involved in, IMP PMID:9354802; IBA
- KCNE2 (potassium voltage-gated channel subfamily E regulatory subunit 2): involved in, IMP PMID:10219239; IBA
- KCNE3 (potassium voltage-gated channel subfamily E regulatory subunit 3): involved in, IBA
- KCNE4 (potassium voltage-gated channel subfamily E regulatory subunit 4): involved in, IBA
- KCNE5 (potassium voltage-gated channel subfamily E regulatory subunit 5): involved in, IMP PMID:21493962; IBA
- KCNH2 (potassium voltage-gated channel subfamily H member 2): involved in, IMP PMID:21536673; IBA
- KCNH6 (potassium voltage-gated channel subfamily H member 6): involved in, IBA
- KCNQ1 (potassium voltage-gated channel subfamily Q member 1): involved in, IMP PMID:8528244; IEA
- MIR133A1 (microRNA 133a-1): involved in, ISS
- NOS1AP (nitric oxide synthase 1 adaptor protein): involved in, IMP PMID:19247217; ISS PMID:18337493
- SCN1B (sodium voltage-gated channel beta subunit 1): involved in, IEA; ISS PMID:17884088
- SCN4B (sodium voltage-gated channel beta subunit 4): involved in, IMP PMID:17592081; IBA
- SCN5A (sodium voltage-gated channel alpha subunit 5): involved in, IMP PMID:7889574
- SNTA1 (syntrophin alpha 1): involved in, IMP PMID:18591664

Further genes annotated to more specific terms (4):
- RNF207 (ring finger protein 207)
- CASQ2 (calsequestrin 2)
- NOS1 (nitric oxide synthase 1)
- MIR1-1 (microRNA 1-1)

GO term: regulation of ventricular cardiac muscle cell membrane repolarization
Any process that modulates the establishment or extent of a membrane potential in the polarizing direction towards the resting potential in a ventricular cardiomyocyte.
Identifier: GO:0060307
Synonyms: regulation of ventricular cardiac muscle cell repolarization; regulation of ventricular cardiomyocyte membrane repolarization
Parent terms: is a regulation of cardiac muscle cell membrane repolarization
Regulates: regulates ventricular cardiac muscle cell membrane repolarization
Child terms with annotated genes: regulation of membrane repolarization during ventricular cardiac muscle cell action potential (7)
